microRNA set: negative regulation of mitochondrial DNA replication (GO:0090298)
Species: Mus musculus
Database: miEAA, GO Annotations indirect mature

microRNAs (2):
mmu-miR-30e-5p mmu-miR-124-3p
